Organism: Homo sapiens
Source: Enrichr library lncHUB lncRNA Co-Expression
Set type: genes whose expression correlates most with the named gene across public RNA-seq samples
Resource: https://amp.pharm.mssm.edu/lnchub/

Genes (100):
- ZNF563 (zinc finger protein 563)
- AGXT (alanine--glyoxylate aminotransferase)
- TMPRSS6 (transmembrane serine protease 6)
- JADE3 (jade family PHD finger 3)
- VTN (vitronectin)
- TTC39C (tetratricopeptide repeat domain 39C)
- AKR1C4 (aldo-keto reductase family 1 member C4)
- UGT2B4 (UDP glucuronosyltransferase family 2 member B4)
- C8G (complement C8 gamma chain)
- SERPIND1 (serpin family D member 1)
- ACOX2 (acyl-CoA oxidase 2)
- OTC (ornithine transcarbamylase)
- HJV (hemojuvelin BMP co-receptor)
- PLA2G12B (phospholipase A2 group XIIB)
- HPX (hemopexin)
- FAH (fumarylacetoacetate hydrolase)
- GOLT1A (golgi transport 1A)
- TM4SF5 (transmembrane 4 L six family member 5)
- HSPB9 (heat shock protein family B (small) member 9)
- CA5A (carbonic anhydrase 5A)
- GAMT (guanidinoacetate N-methyltransferase)
- ITIH4 (inter-alpha-trypsin inhibitor heavy chain 4)
- SLC27A5 (solute carrier family 27 member 5)
- MRPL24 (mitochondrial ribosomal protein L24)
- MST1 (macrophage stimulating 1)
- AMBP (alpha-1-microglobulin/bikunin precursor)
- SLC22A9 (solute carrier family 22 member 9)
- ATOX1 (antioxidant 1 copper chaperone)
- LRG1 (leucine rich alpha-2-glycoprotein 1)
- FTCDNL1 (formiminotransferase cyclodeaminase N-terminal like)
- SULT1A2 (sulfotransferase family 1A member 2)
- A1BG (alpha-1-B glycoprotein)
- TOMM40L (translocase of outer mitochondrial membrane 40 like)
- LECT2 (leukocyte cell derived chemotaxin 2)
- NR1I3 (nuclear receptor subfamily 1 group I member 3)
- HPR (haptoglobin-related protein)
- SERPINF2 (serpin family F member 2)
- SAA4 (serum amyloid A4, constitutive)
- ACOT4 (acyl-CoA thioesterase 4)
- APOA2 (apolipoprotein A2)
- FUOM (fucose mutarotase)
- F7 (coagulation factor VII)
- C4BPB (complement component 4 binding protein beta)
- ARG1 (arginase 1)
- MASP2 (MBL associated serine protease 2)
- APOA1 (apolipoprotein A1)
- SMLR1 (small leucine rich protein 1)
- FTCD (formimidoyltransferase cyclodeaminase)
- CPN1 (carboxypeptidase N subunit 1)
- APCS (amyloid P component, serum)
- PUS3 (pseudouridine synthase 3)
- ASGR1 (asialoglycoprotein receptor 1)
- PAQR9 (progestin and adipoQ receptor family member 9)
- ITIH3 (inter-alpha-trypsin inhibitor heavy chain 3)
- SERPINC1 (serpin family C member 1)
- C17orf100 (chromosome 17 open reading frame 100)
- MTHFS (methenyltetrahydrofolate synthetase)
- APOC2 (apolipoprotein C2)
- MAIP1 (matrix AAA peptidase interacting protein 1)
- ASGR2 (asialoglycoprotein receptor 2)
- GALK1 (galactokinase 1)
- MAT1A (methionine adenosyltransferase 1A)
- APOC1 (apolipoprotein C1)
- APOM (apolipoprotein M)
- F10 (coagulation factor X)
- SLC38A3 (solute carrier family 38 member 3)
- AHSG (alpha 2-HS glycoprotein)
- APOC4-APOC2 (APOC4-APOC2 readthrough (NMD candidate))
- PLGLB1 (plasminogen like B1)
- FH (fumarate hydratase)
- CYP2D6 (cytochrome P450 family 2 subfamily D member 6 (gene/pseudogene))
- CFHR2 (complement factor H related 2)
- ST20-MTHFS (ST20-MTHFS readthrough)
- CFHR1 (complement factor H related 1)
- SERPINA1 (serpin family A member 1)
- LEAP2 (liver enriched antimicrobial peptide 2)
- ITIH1 (inter-alpha-trypsin inhibitor heavy chain 1)
- F12 (coagulation factor XII)
- APOC3 (apolipoprotein C3)
- APOH (apolipoprotein H)
- APOC4 (apolipoprotein C4)
- CCL16 (C-C motif chemokine ligand 16)
- MGMT (O-6-methylguanine-DNA methyltransferase)
- XYLB (xylulokinase)
- TFR2 (transferrin receptor 2)
- SARDH (sarcosine dehydrogenase)
- CPB2 (carboxypeptidase B2)
- ACOT12 (acyl-CoA thioesterase 12)
- SLC13A5 (solute carrier family 13 member 5)
- SERPINA10 (serpin family A member 10)
- SDSL (serine dehydratase like)
- RBP4 (retinol binding protein 4)
- PIPOX (pipecolic acid and sarcosine oxidase)
- ABCG5 (ATP binding cassette subfamily G member 5)
- CHST13 (carbohydrate sulfotransferase 13)
- PROC (protein C, inactivator of coagulation factors Va and VIIIa)
- ALB (albumin)
- F2 (coagulation factor II, thrombin)
- THPO (thrombopoietin)
- ANGPTL3 (angiopoietin like 3)

Set: LINC01545
